Compound: Caspofungin acetate
Species: Homo sapiens
Database: DSigDB
Evidence: text mining of abstracts

Genes named with it (7):
- SOD1 (superoxide dismutase 1): PMID 23262781, 23334045, 22037180, 24466000, 22882910
- SERPINF2 (serpin family F member 2): PMID 21900517, 20549961, 21988703, 24004860, 24250260, 21715586
- YWHAG (tyrosine 3-monooxygenase/tryptophan 5-monooxygenase activation protein gamma): PMID 24858652, 24733474, 22391532, 20368396, 20534798
- IFNG (interferon gamma): PMID 21729932, 19906090, 22040990, 23975736, 19886765, 23496156
- NUP214 (nucleoporin 214): PMID 22822234, 23027185, 24722799, 22952924, 23472097
- CCL28 (C-C motif chemokine ligand 28): PMID 22548239, 22983900, 20144131, 22512267, 22290955, 21937186
- IL6 (interleukin 6): PMID 20202116, 20202116, 20100138, 21968353, 21968353
